increased chromatin silencing at rDNA
Schizosaccharomyces pombe, PomBase single-locus phenotype annotations

A cellular process phenotype observed in the vegetative growth phase of the life cycle in which chromatin silencing at ribosomal DNA repeat regions is increased.

Identifier: FYPO:0006079
Synonyms: increased chromatin silencing at rDNA during vegetative growth; increased chromatin silencing at ribosomal DNA
Parent terms: is a abnormal chromatin silencing at rDNA; is a increased chromatin silencing

Genes whose perturbation gives this phenotype (2):
- cbp1 (ARS-binding protein Cbp1): cbp1delta (deletion, reporter gene assay) PMID:40132111
- clr4 (histone lysine H3-K9 methyltransferase (Suv39) Clr4): clr4+ (wild_type, Overexpression, Chromatin immunoprecipitation experiment) PMID:27738016
